Gene set: nfya
Organism: Homo sapiens
Source: Harmonizome dataset GeneRIF Biological Term Annotations
Set type: biological term
Association: gene-biological term associations from literature-supported statements describing functions of genes
Measurement: association by literature curation
nuclear transcription factor Y, alpha. The protein encoded by this gene is one subunit of a trimeric complex, forming a highly conserved transcription factor that binds to CCAAT motifs in the promoter regions in a variety of genes. Subunit A associates with a tight dimer composed of the B and C subunits, resulting in a trimer that binds to DNA with high specificity and affinity. The sequence specific interactions of the complex are made by the A subunit, suggesting a role as the regulatory subunit. In addition, there is evidence of post-transcriptional regulation in this gene product, either by protein degradation or control of translation. Further regulation is represented by alternative splicing in the glutamine-rich activation domain, with clear tissue-specific preferences for the two isoforms. [provided by RefSeq, Jul 2008] (NCBI Entrez Gene Database, 4800)

Genes (17):
BCL6 CBS CDKN1A GADD45A MSI1 NFYA NFYB NFYC OGG1 PLK1 POU2F1 RGS4 SP1 TFAP2B TOPBP1 TP53 ZHX3
